negative regulation of mitochondrial outer membrane permeabilization involved in apoptotic signaling pathway
Sus scrofa, Gene Ontology annotations

Any process that stops, prevents or reduces the frequency, rate or extent of mitochondrial outer membrane permeabilization involved in apoptotic signaling pathway.

Identifier: GO:1901029
Synonyms: down regulation of mitochondrial outer membrane permeabilization; down regulation of MOMP; down-regulation of mitochondrial outer membrane permeabilization; down-regulation of MOMP; downregulation of mitochondrial outer membrane permeabilization; downregulation of MOMP
Parent terms: is a negative regulation of organelle organization; is a negative regulation of mitochondrial membrane permeability; is a regulation of mitochondrial outer membrane permeabilization involved in apoptotic signaling pathway; is a negative regulation of apoptotic signaling pathway
Regulates: negatively regulates mitochondrial outer membrane permeabilization
Aspect: biological process
Evidence codes: IBA biological aspect of ancestor; IEA electronic annotation; ISS sequence or structural similarity

Genes annotated directly (2):
- MPV17L (MPV17 mitochondrial inner membrane protein like): involved in, IBA; IEA
- TMEM14A (transmembrane protein 14A): involved in, ISS; IEA

Genes annotated directly: involved in, IEA (4):
SLC35F6, BOK, SLC25A5, CKMT1A
